Gene group: ATPase copper transporting (ATP7)
Species: Homo sapiens
Database: HGNC gene groups
Identifier: HGNC group 1212
Parent terms: subgroup of P-type ATPases

Members (2):
- ATP7A (ATPase copper transporting alpha)
- ATP7B (ATPase copper transporting beta)
